Organism: Bos taurus
Source: Gene Ontology annotations
Aspect: molecular function
Evidence codes: EXP inferred from experiment; IBA biological aspect of ancestor; IDA direct assay; IEA electronic annotation; ISS sequence or structural similarity

Genes annotated directly (14):
- C1S (complement C1s): enables, IEA; IBA; ISS
- C2 (complement C2): enables, IEA; ISS
- CFB (complement factor B): enables, IEA; ISS
- CTSH (cathepsin H): enables, ISS
- F2 (coagulation factor II, thrombin): enables, IDA (has input UniProtKB:P02671; has input UniProtKB:P02675) PMID:12706644; IEA; IBA
- F9 (coagulation factor IX): enables, EXP PMID:6782101; IEA; IBA
- FAP (fibroblast activation protein alpha): enables, EXP PMID:15313476; IEA
- FURIN (furin, paired basic amino acid cleaving enzyme): enables, EXP PMID:7806563; IEA; ISS; IBA
- HP (haptoglobin): enables, IBA
- PLAT (plasminogen activator, tissue type): enables, IDA PMID:8186264; IEA; IBA
- PRRG1 (proline rich and Gla domain 1): enables, IBA
- PRRG4 (proline rich and Gla domain 4): enables, IBA
- PRSS1 (cationic trypsin): enables, IDA PMID:16336125; IEA; IBA
- SEC11A (SEC11 homolog A, signal peptidase complex subunit): enables, IEA; ISS

Genes annotated directly: enables, IEA; ISS; IBA (9):
- CELA1 (chymotrypsin like elastase 1)
- CELA2 (chymotrypsin like elastase 2)
- CFD (complement factor D)
- CLPP (caseinolytic mitochondrial matrix peptidase proteolytic subunit)
- GZMO (granyme O)
- PARL (presenilin associated rhomboid like)
- PCSK2 (proprotein convertase subtilisin/kexin type 2)
- PROC (protein C, inactivator of coagulation factors Va and VIIIa)
- Q29463

Genes annotated directly: enables, IEA (85):
A0A1R3UGP4 A0AAA9SLW0 A0ABI0NQP1 AZU1 C1R C1RL CFI CORIN CTRA CTRB1 CTRB2 DPP4 ELANE EML3 F11 GZMA HPN IMMP1L IMMP2L KLK1 KLK10 KLK12 KLK15 KLK6 KLK7
KLKB1 LOC101902149 LOC112443497 LOC112447768 LOC505658 LOC617313 LOC786126 LOC786948 LOC788394 LONP1 LONP2 LTF MBTPS1 MMP8 MST1 OVCH1 OVCH2 PAMR1 PCSK5 PLG PREP PREPL PRSS2 PRSS22 PRSS23
PRSS27 PRSS41 PRSS44 PRSS46 PRSS48 PRSS50 PRSS53 PRSS54 PRSS55 PRSS8 RHBDD3 RHBDF1 SEC11C ST14 TMPRSS11A TMPRSS11BNL TMPRSS11C TMPRSS11D TMPRSS11E TMPRSS11F TMPRSS11G TMPRSS12 TMPRSS13 TMPRSS15 TMPRSS2
TMPRSS3 TMPRSS4 TMPRSS5 TMPRSS6 TMPRSS7 TMPRSS9 TPP1 TPP2 TPSB2 TYSND1

Genes annotated directly: enables, IEA; IBA (62):
- A0A3Q1MEU3
- ACR (acrosin)
- APEH (acylaminoacyl-peptide hydrolase)
- CELA3 (chymotrypsin like elastase 3)
- CMA1A (chymase 1A)
- CMA1B (chymase 1B)
- CTRC (chymotrypsin C)
- E1B9E7
- F10 (coagulation factor X)
- F12 (coagulation factor XII)
- F1MSR1
- F7 (coagulation factor VII)
- GZMB
- GZMK (granzyme K)
- GZMM (granzyme M)
- HABP2 (hyaluronan binding protein 2)
- HGFAC (HGF activator)
- HTRA1 (HtrA serine peptidase 1)
- HTRA2 (HtrA serine peptidase 2)
- HTRA3 (HtrA serine peptidase 3)
- HTRA4 (HtrA serine peptidase 4)
- KLK13 (kallikrein related peptidase 13)
- KLK14 (kallikrein related peptidase 14)
- KLK4 (kallikrein related peptidase 4)
- KLK5 (kallikrein related peptidase 5)
- KLK8 (kallikrein related peptidase 8)
- KLK9 (kallikrein related peptidase 9)
- LOC100125946 (uncharacterized LOC100125946)
- LOC505326 (mast cell protease 1A)
- LOC508858 (duodenase-1)
- LOC509956 (cathepsin G)
- LOC527795 (protease, serine, 47-like)
- LOC529047
- MASP1 (MBL associated serine protease 1)
- MASP2 (MBL associated serine protease 2)
- P00766
- P00767
- P05805
- PCSK1 (proprotein convertase subtilisin/kexin type 1)
- PCSK4 (proprotein convertase subtilisin/kexin type 4)
- PCSK6 (proprotein convertase subtilisin/kexin type 6)
- PCSK7 (proprotein convertase subtilisin/kexin type 7)
- PLAU (plasminogen activator, urokinase)
- PROZ (protein Z, vitamin K dependent plasma glycoprotein)
- PRSS12 (serine protease 12)
- PRSS21 (serine protease 21)
- PRSS33 (serine protease 33)
- PRSS36 (serine protease 36)
- PRSS38 (serine protease 38)
- PRSS42 (serine protease 42)
- PRSS45 (serine protease 45)
- PRSS56 (serine protease 56)
- PRSS57 (serine protease 57)
- PRSS58 (serine protease 58)
- PRSS59 (serine protease 59)
- PRSS61 (serine protease 61)
- PRTN3 (proteinase 3)
- RHBDD1 (rhomboid domain containing 1)
- RHBDD2 (rhomboid domain containing 2)
- RHBDL1 (rhomboid like 1)
- RHBDL2 (rhomboid like 2)
- RHBDL3 (rhomboid like 3)

Shown not to apply (3):
- RHBDF1 : enables, IBA
- PRSS37 (serine protease 37): enables, IBA
- RHBDF2 (rhomboid 5 homolog 2): enables, IBA

GO term: serine-type endopeptidase activity
Catalysis of the hydrolysis of internal, alpha-peptide bonds in a polypeptide chain by a catalytic mechanism that involves a catalytic triad consisting of a serine nucleophile that is activated by a proton relay involving an acidic residue (e.g. aspartate or glutamate) and a basic residue (usually histidine).
Identifier: GO:0004252
Parent terms: is a endopeptidase activity; is a serine-type peptidase activity
